Organism: Homo sapiens
Source: Enrichr library GTEx Tissues V8 2023
Set type: genes expressed above or below average in a tissue or tissue sample
Resource: https://gtexportal.org/home/

Up-regulated or higher (100):
- PDGFA (platelet derived growth factor subunit A)
- MRAP2 (melanocortin 2 receptor accessory protein 2)
- PRKG1 (protein kinase cGMP-dependent 1)
- KCNK17 (potassium two pore domain channel subfamily K member 17)
- MYH9 (myosin heavy chain 9)
- PID1 (phosphotyrosine interaction domain containing 1)
- PCDH7 (protocadherin 7)
- ITGA11 (integrin subunit alpha 11)
- PMEPA1 (prostate transmembrane protein, androgen induced 1)
- MYH10 (myosin heavy chain 10)
- CYTL1 (cytokine like 1)
- EXT1 (exostosin glycosyltransferase 1)
- PKD2 (polycystin 2, transient receptor potential cation channel)
- WWP2 (WW domain containing E3 ubiquitin protein ligase 2)
- ANTXR1 (ANTXR cell adhesion molecule 1)
- FBLN5 (fibulin 5)
- PRELP (proline and arginine rich end leucine rich repeat protein)
- MYO1D (myosin ID)
- ADAMTSL3 (ADAMTS like 3)
- HAUS7 (HAUS augmin like complex subunit 7)
- PDGFD (platelet derived growth factor D)
- CRISPLD1 (cysteine rich secretory protein LCCL domain containing 1)
- EFEMP1 (EGF-like fibulin extracellular matrix protein 1)
- MFAP4 (microfibril associated protein 4)
- KALRN (kalirin RhoGEF kinase)
- MEGF6 (multiple EGF like domains 6)
- SOD3 (superoxide dismutase 3)
- LOXL1 (lysyl oxidase like 1)
- LDOC1 (LDOC1 regulator of NFKB signaling)
- CD151 (CD151 molecule (Raph blood group))
- SMOC2 (SPARC related modular calcium binding 2)
- ASPN (asporin)
- CDH13 (cadherin 13)
- PLD5 (phospholipase D family member 5)
- FBLIM1 (filamin binding LIM protein 1)
- PLS3 (plastin 3)
- TMEM47 (transmembrane protein 47)
- NOX4 (NADPH oxidase 4)
- THBS2 (thrombospondin 2)
- OMD (osteomodulin)
- SUGCT (succinyl-CoA:glutarate-CoA transferase)
- ITGB5 (integrin subunit beta 5)
- STK38L (serine/threonine kinase 38 like)
- STAC (SH3 and cysteine rich domain)
- MFGE8 (milk fat globule EGF and factor V/VIII domain containing)
- TBXA2R (thromboxane A2 receptor)
- GLIPR1 (GLI pathogenesis related 1)
- CPXM2 (carboxypeptidase X, M14 family member 2)
- IGFBP2 (insulin like growth factor binding protein 2)
- NPR1 (natriuretic peptide receptor 1)
- FRZB (frizzled related protein)
- ADRA1B (adrenoceptor alpha 1B)
- ITGA10 (integrin subunit alpha 10)
- SUSD5 (sushi domain containing 5)
- NXPH3 (neurexophilin 3)
- HAPLN3 (hyaluronan and proteoglycan link protein 3)
- LTBP3 (latent transforming growth factor beta binding protein 3)
- ZNF385D (zinc finger protein 385D)
- AEBP1 (AE binding protein 1)
- PRDM6 (PR/SET domain 6)
- ITGA8 (integrin subunit alpha 8)
- FAM180A (family with sequence similarity 180 member A)
- PRDM16 (PR/SET domain 16)
- LIMS4 (LIM zinc finger domain containing 4)
- C1QTNF2 (C1q and TNF related 2)
- PTGIR (prostaglandin I2 receptor)
- C1QTNF8 (C1q and TNF related 8)
- SULF1 (sulfatase 1)
- SOST (sclerostin)
- FMOD (fibromodulin)
- PXDC1 (PX domain containing 1)
- GAS6 (growth arrest specific 6)
- IL31RA (interleukin 31 receptor A)
- MGP (matrix Gla protein)
- COL14A1 (collagen type XIV alpha 1 chain)
- OGN (osteoglycin)
- GDF7 (growth differentiation factor 7)
- ELN (elastin)
- VCAN (versican)
- ANO1 (anoctamin 1)
- TNFRSF11B (TNF receptor superfamily member 11b)
- TPH1 (tryptophan hydroxylase 1)
- C8orf34 (chromosome 8 open reading frame 34)
- COL8A1 (collagen type VIII alpha 1 chain)
- ADRA2C (adrenoceptor alpha 2C)
- LGR6 (leucine rich repeat containing G protein-coupled receptor 6)
- IGFBP7 (insulin like growth factor binding protein 7)
- HMCN1 (hemicentin 1)
- KCNK15 (potassium two pore domain channel subfamily K member 15)
- PCDH11X (protocadherin 11 X-linked)
- NAV2 (neuron navigator 2)
- LTBP2 (latent transforming growth factor beta binding protein 2)
- COL8A2 (collagen type VIII alpha 2 chain)
- ST6GAL2 (ST6 beta-galactoside alpha-2,6-sialyltransferase 2)
- BGN (biglycan)
- KANK1 (KN motif and ankyrin repeat domains 1)
- COL21A1 (collagen type XXI alpha 1 chain)
- LTBP1 (latent transforming growth factor beta binding protein 1)
- FOXC2 (forkhead box C2)
- FOXC1 (forkhead box C1)

Gene list: Artery - Aorta Male 50-59
